microRNA set: negative regulation of type II interferon-mediated signaling pathway (GO:0060336)
Species: Rattus norvegicus
Database: miEAA, GO Annotations indirect mature

microRNAs (1):
rno-miR-27a-5p
